GO0003954 nadh dehydrogenase activity
Homo sapiens, miEAA, miRWalk GO mature

microRNAs (8):
hsa-miR-484 hsa-miR-455-3p hsa-miR-940 hsa-let-7a-5p hsa-miR-16-5p hsa-miR-125b-2-3p hsa-miR-100-5p hsa-miR-26b-5p
